Organism: Homo sapiens
Source: HGNC gene groups

Members (2):
- VKORC1
- VKORC1L1

Gene group: Vitamin K epoxide reductase complex subunit 1 family (VKORC)
Vitamin K epoxide reductase is a crucial enzyme in blood coagulation and the target of the most commonly used oral anticoagulant warfarin. There are two isoforms of this enzyme encoded by VKORC1 and VKORC1L1. The proteins share ~50% amino acid sequence identity and catalyze both vitamin K epoxide reductase and vitamin K quinone reductase enzymatic activities. References: PMID:26264021.
Identifier: HGNC group 3459
